Gene set: 2-Phosphoglyceric acid (HMDB00362)
Species: Homo sapiens
Database: Enrichr library HMDB Metabolites
Set type: enzymes and proteins linked to a metabolite
Resource: http://www.hmdb.ca/downloads

Genes (11):
PFKFB1 PGAM1 PGK2 PFKFB4 PGK1 PFKFB2 PGAM5 PFKFB3 BPGM PGAM4 PGAM2
